# astrocyte activation

Organism: Rattus norvegicus
Source: Gene Ontology annotations
Aspect: biological process
Evidence codes: IBA biological aspect of ancestor; IDA direct assay; IEA electronic annotation; IEP expression pattern; IGI genetic interaction; IMP mutant phenotype; ISO sequence orthology

A change in morphology and behavior of an astrocyte resulting from exposure to a cytokine, chemokine, cellular ligand, or soluble factor.

Genes annotated directly (9):
- Psen1 (presenilin 1): involved in, IEA; ISO
- Fpr2 (formyl peptide receptor 2): involved in, IGI with UniProtKB:P05067-PRO_0000000092 (part of cellular response to amyloid-beta) PMID:18723082
- Adora2a (adenosine A2a receptor): involved in, IMP PMID:12838511
- App (amyloid beta precursor protein): involved in, IEA; ISO
- Mt2 (metallothionein 2): involved in, IEP PMID:19837066
- Zeb2 (zinc finger E-box binding homeobox 2): involved in, IDA PMID:34852714
- Bace2 (beta-secretase 2): involved in, IEP PMID:21073551
- Cntf (ciliary neurotrophic factor): involved in, IDA PMID:11771938; IBA
- Egfr (epidermal growth factor receptor): involved in, IMP PMID:16837601

Genes annotated directly: involved in, ISO (7):
Ifng C1qa Ifngr1 C5ar1 Tnfrsf1a Trem2 Ager

Genes annotated directly: acts upstream of or within, ISO (4):
- Agt (angiotensinogen)
- Il1b (interleukin 1 beta)
- Naglu (N-acetyl-alpha-glucosaminidase)
- Smo (smoothened, frizzled class receptor)

Further genes annotated to more specific terms (2):
Grn, Lrp1

Identifier: GO:0048143
Parent terms: is a glial cell activation; part of astrocyte development
Child terms with annotated genes: astrocyte activation involved in immune response (4)
